Organism: Arabidopsis thaliana
Source: Plant Cistrome DAP-seq (O'Malley et al. 2016) (part 2 of 3)
Assay: DAP-seq on native, methylated leaf genomic DNA
Peaks: 19106
Target rule: peak summit from 1,000 bp upstream to 200 bp downstream of the gene start

Genes with a peak near their start, continued:
AT3G06200, AT3G06270, AT3G06410, AT3G06440, AT3G06570, AT3G06620, AT3G06660, AT3G06770, AT3G06780, AT3G06840, AT3G06890, AT3G06895, AT3G07030, AT3G07115, AT3G07120, AT3G07210, AT3G07250, AT3G07260, AT3G07300, AT3G07340, AT3G07450, AT3G07530, AT3G07540, AT3G07660, AT3G07670,
AT3G07730, AT3G07790, AT3G07810, AT3G07820, AT3G07870, AT3G07910, AT3G07920, AT3G07930, AT3G08030, AT3G08490, AT3G08840, AT3G08890, AT3G08990, AT3G09032, AT3G09035, AT3G09100, AT3G09140, AT3G09160, AT3G09250, AT3G09280, AT3G09360, AT3G09450, AT3G09500, AT3G09510, AT3G09540,
AT3G09550, AT3G09830, AT3G09870, AT3G09960, AT3G09975, AT3G10116, AT3G10415, AT3G10430, AT3G10439, AT3G10440, AT3G10470, AT3G10580, AT3G10585, AT3G10610, AT3G10760, AT3G10810, AT3G10950, AT3G10970, AT3G10974, AT3G10986, AT3G11150, AT3G11160, AT3G11210, AT3G11230, AT3G11285,
AT3G11300, AT3G11325, AT3G11402, AT3G11405, AT3G11420, AT3G11460, AT3G11530, AT3G11680, AT3G11740, AT3G11745, AT3G11760, AT3G11860, AT3G11920, AT3G11930, AT3G12050, AT3G12290, AT3G12340, AT3G12385, AT3G12390, AT3G12420, AT3G12430, AT3G12620, AT3G12650, AT3G12710, AT3G12830,
AT3G12835, AT3G12840, AT3G12965, AT3G13061, AT3G13062, AT3G13120, AT3G13130, AT3G13160, AT3G13175, AT3G13432, AT3G13480, AT3G13500, AT3G13560, AT3G13594, AT3G13610, AT3G13660, AT3G13662, AT3G13670, AT3G13690, AT3G13700, AT3G13780, AT3G13820, AT3G13840, AT3G13880, AT3G13910,
AT3G13930, AT3G13990, AT3G14030, AT3G14040, AT3G14172, AT3G14360, AT3G14410, AT3G14460, AT3G14470, AT3G14475, AT3G14480, AT3G14520, AT3G14670, AT3G14710, AT3G14855, AT3G14910, AT3G15070, AT3G15080, AT3G15120, AT3G15160, AT3G15200, AT3G15395, AT3G15590, AT3G15604, AT3G15650,
AT3G15680, AT3G15760, AT3G15800, AT3G15810, AT3G15830, AT3G15909, AT3G15910, AT3G15940, AT3G16080, AT3G16230, AT3G16310, AT3G16330, AT3G16565, AT3G16670, AT3G16700, AT3G16712, AT3G16740, AT3G16800, AT3G16940, AT3G16970, AT3G17120, AT3G17225, AT3G17250, AT3G17350, AT3G17490,
AT3G17550, AT3G17560, AT3G17620, AT3G17680, AT3G17740, AT3G17750, AT3G17830, AT3G17850, AT3G18020, AT3G18120, AT3G18170, AT3G18240, AT3G18291, AT3G18295, AT3G18330, AT3G18350, AT3G18360, AT3G18362, AT3G18410, AT3G18450, AT3G18510, AT3G18600, AT3G18640, AT3G18770, AT3G18950,
AT3G18952, AT3G19000, AT3G19030, AT3G19055, AT3G19230, AT3G19240, AT3G19390, AT3G19440, AT3G19460, AT3G19530, AT3G19540, AT3G19680, AT3G19850, AT3G20015, AT3G20155, AT3G20160, AT3G20170, AT3G20340, AT3G20362, AT3G20365, AT3G20370, AT3G20380, AT3G20395, AT3G20460, AT3G20555,
AT3G20557, AT3G20590, AT3G20610, AT3G20620, AT3G20640, AT3G20730, AT3G20790, AT3G20850, AT3G20920, AT3G20930, AT3G21080, AT3G21140, AT3G21338, AT3G21340, AT3G21360, AT3G21371, AT3G21380, AT3G21400, AT3G21530, AT3G21570, AT3G21650, AT3G21690, AT3G21910, AT3G21945, AT3G22020,
AT3G22022, AT3G22057, AT3G22100, AT3G22104, AT3G22121, AT3G22150, AT3G22180, AT3G22220, AT3G22230, AT3G22260, AT3G22421, AT3G22440, AT3G22540, AT3G22710, AT3G22770, AT3G22800, AT3G22810, AT3G22845, AT3G22850, AT3G22968, AT3G22970, AT3G23060, AT3G23090, AT3G23171, AT3G23190,
AT3G23200, AT3G23420, AT3G23605, AT3G23650, AT3G23660, AT3G23930, AT3G23940, AT3G24000, AT3G24020, AT3G24240, AT3G24460, AT3G24513, AT3G24530, AT3G24610, AT3G24612, AT3G24614, AT3G24615, AT3G24700, AT3G24760, AT3G24790, AT3G24840, AT3G25080, AT3G25120, AT3G25130, AT3G25200,
AT3G25221, AT3G25233, AT3G25240, AT3G25270, AT3G25280, AT3G25290, AT3G25577, AT3G25590, AT3G25610, AT3G25680, AT3G25727, AT3G25795, AT3G25810, AT3G25960, AT3G26020, AT3G26100, AT3G26370, AT3G26470, AT3G26560, AT3G26561, AT3G26590, AT3G26800, AT3G27027, AT3G27090, AT3G27250,
AT3G27330, AT3G27340, AT3G27350, AT3G27473, AT3G27490, AT3G27510, AT3G27610, AT3G27700, AT3G27809, AT3G27860, AT3G27880, AT3G27900, AT3G27968, AT3G27970, AT3G28020, AT3G28040, AT3G28170, AT3G28280, AT3G28370, AT3G28450, AT3G28480, AT3G28490, AT3G28540, AT3G28570, AT3G28580,
AT3G28620, AT3G28650, AT3G28674, AT3G28690, AT3G28820, AT3G28850, AT3G28925, AT3G29000, AT3G29033, AT3G29060, AT3G29070, AT3G29140, AT3G29255, AT3G29270, AT3G29570, AT3G29635, AT3G29680, AT3G29830, AT3G30345, AT3G30380, AT3G30430, AT3G30705, AT3G30730, AT3G30770, AT3G30820,
AT3G32190, AT3G32904, AT3G32940, AT3G41761, AT3G42148, AT3G42150, AT3G42155, AT3G42160, AT3G42380, AT3G42550, AT3G42560, AT3G42565, AT3G42660, AT3G42725, AT3G42800, AT3G42850, AT3G42860, AT3G42870, AT3G43110, AT3G43170, AT3G43220, AT3G43250, AT3G43270, AT3G43280, AT3G43400,
AT3G43520, AT3G43550, AT3G43570, AT3G43580, AT3G43722, AT3G43740, AT3G43833, AT3G43880, AT3G43900, AT3G43910, AT3G43940, AT3G43950, AT3G43990, AT3G44010, AT3G44091, AT3G44130, AT3G44150, AT3G44160, AT3G44171, AT3G44230, AT3G44235, AT3G44440, AT3G44450, AT3G44610, AT3G44630,
AT3G44716, AT3G44785, AT3G44790, AT3G44800, AT3G44820, AT3G44830, AT3G44840, AT3G44935, AT3G44940, AT3G44955, AT3G44960, AT3G45040, AT3G45110, AT3G45200, AT3G45210, AT3G45245, AT3G45248, AT3G45275, AT3G45310, AT3G45320, AT3G45330, AT3G45400, AT3G45410, AT3G45420, AT3G45430,
AT3G45490, AT3G45525, AT3G45555, AT3G45673, AT3G45720, AT3G45730, AT3G45820, AT3G45830, AT3G45840, AT3G46050, AT3G46080, AT3G46110, AT3G46260, AT3G46310, AT3G46390, AT3G46400, AT3G46410, AT3G46420, AT3G46450, AT3G46540, AT3G46585, AT3G46690, AT3G46750, AT3G46770, AT3G46870,
AT3G46890, AT3G46910, AT3G46920, AT3G46930, AT3G46990, AT3G47070, AT3G47150, AT3G47170, AT3G47180, AT3G47295, AT3G47400, AT3G47590, AT3G47680, AT3G47800, AT3G47940, AT3G47965, AT3G48030, AT3G48140, AT3G48195, AT3G48205, AT3G48209, AT3G48240, AT3G48420, AT3G48440, AT3G48460,
AT3G48490, AT3G48510, AT3G48620, AT3G48745, AT3G48820, AT3G48860, AT3G48970, AT3G48980, AT3G49020, AT3G49051, AT3G49070, AT3G49115, AT3G49220, AT3G49230, AT3G49270, AT3G49307, AT3G49440, AT3G49460, AT3G49480, AT3G49490, AT3G49550, AT3G49560, AT3G49630, AT3G49640, AT3G49790,
AT3G49796, AT3G49800, AT3G49810, AT3G49830, AT3G49930, AT3G49970, AT3G50010, AT3G50130, AT3G50150, AT3G50160, AT3G50200, AT3G50337, AT3G50560, AT3G50570, AT3G50620, AT3G50640, AT3G50650, AT3G50695, AT3G50710, AT3G50790, AT3G50808, AT3G50810, AT3G50880, AT3G50925, AT3G51120,
AT3G51130, AT3G51171, AT3G51220, AT3G51265, AT3G51290, AT3G51330, AT3G51500, AT3G51620, AT3G51632, AT3G51636, AT3G51640, AT3G51670, AT3G51750, AT3G52240, AT3G52250, AT3G52285, AT3G52520, AT3G52640, AT3G52660, AT3G52670, AT3G52690, AT3G52730, AT3G52742, AT3G52790, AT3G52900,
AT3G52955, AT3G53010, AT3G53050, AT3G53070, AT3G53080, AT3G53100, AT3G53310, AT3G53430, AT3G53490, AT3G53590, AT3G53810, AT3G53820, AT3G53840, AT3G53850, AT3G53930, AT3G53940, AT3G53950, AT3G53965, AT3G53970, AT3G53980, AT3G54080, AT3G54190, AT3G54410, AT3G54470, AT3G54530,
AT3G54550, AT3G54570, AT3G54580, AT3G54740, AT3G54780, AT3G54830, AT3G54930, AT3G54970, AT3G54980, AT3G55410, AT3G55570, AT3G55573, AT3G55580, AT3G55600, AT3G55605, AT3G55650, AT3G55672, AT3G55710, AT3G55720, AT3G55795, AT3G55890, AT3G56130, AT3G56160, AT3G56180, AT3G56320,
AT3G56330, AT3G56340, AT3G56390, AT3G56408, AT3G56470, AT3G56510, AT3G56760, AT3G56890, AT3G56920, AT3G57100, AT3G57110, AT3G57157, AT3G57170, AT3G57380, AT3G57440, AT3G57450, AT3G57460, AT3G57640, AT3G57700, AT3G57785, AT3G57880, AT3G57890, AT3G57910, AT3G57950, AT3G57990,
AT3G58320, AT3G58390, AT3G58410, AT3G58540, AT3G58570, AT3G58590, AT3G58630, AT3G58770, AT3G59250, AT3G59260, AT3G59300, AT3G59320, AT3G59330, AT3G59370, AT3G59440, AT3G59455, AT3G59480, AT3G59490, AT3G59500, AT3G59680, AT3G59710, AT3G59730, AT3G59750, AT3G59780, AT3G59910,
AT3G60320, AT3G60420, AT3G60450, AT3G60480, AT3G60490, AT3G60590, AT3G60647, AT3G60680, AT3G60690, AT3G60730, AT3G60750, AT3G60910, AT3G60980, AT3G61260, AT3G61280, AT3G61290, AT3G61340, AT3G61560, AT3G61670, AT3G61678, AT3G61720, AT3G61800, AT3G61810, AT3G61826, AT3G61827,
AT3G61829, AT3G61900, AT3G61930, AT3G61947, AT3G61960, AT3G62010, AT3G62060, AT3G62180, AT3G62190, AT3G62200, AT3G62220, AT3G62270, AT3G62400, AT3G62430, AT3G62540, AT3G62550, AT3G62560, AT3G62907, AT3G62940, AT3G66654, AT4G00130, AT4G00160, AT4G00250, AT4G00305, AT4G00320,
AT4G00342, AT4G00420, AT4G00530, AT4G00560, AT4G00580, AT4G00755, AT4G00880, AT4G00940, AT4G00960, AT4G01040, AT4G01090, AT4G01140, AT4G01150, AT4G01335, AT4G01380, AT4G01460, AT4G01595, AT4G01600, AT4G01671, AT4G01780, AT4G01960, AT4G02100, AT4G02120, AT4G02180, AT4G02190,
AT4G02220, AT4G02325, AT4G02410, AT4G02550, AT4G02555, AT4G02660, AT4G02715, AT4G02830, AT4G02840, AT4G02880, AT4G02940, AT4G02950, AT4G03165, AT4G03170, AT4G03250, AT4G03295, AT4G03298, AT4G03380, AT4G03420, AT4G03490, AT4G03500, AT4G03565, AT4G03566, AT4G03635, AT4G03723,
AT4G03811, AT4G03827, AT4G03830, AT4G04190, AT4G04315, AT4G04460, AT4G04601, AT4G04630, AT4G04775, AT4G04972, AT4G05140, AT4G05220, AT4G05230, AT4G05260, AT4G05265, AT4G05340, AT4G05523, AT4G05632, AT4G06639, AT4G06688, AT4G06701, AT4G07390, AT4G07515, AT4G07990, AT4G08073,
AT4G08097, AT4G08151, AT4G08170, AT4G08176, AT4G08210, AT4G08230, AT4G08250, AT4G08260, AT4G08406, AT4G08450, AT4G08485, AT4G08530, AT4G08540, AT4G08550, AT4G08555, AT4G08670, AT4G08690, AT4G08740, AT4G08949, AT4G09060, AT4G09070, AT4G09090, AT4G09100, AT4G09150, AT4G09170,
AT4G09300, AT4G09560, AT4G09860, AT4G10030, AT4G10070, AT4G10160, AT4G10170, AT4G10190, AT4G10210, AT4G10220, AT4G10260, AT4G10370, AT4G10410, AT4G10480, AT4G10507, AT4G10510, AT4G10540, AT4G10613, AT4G10700, AT4G10790, AT4G10800, AT4G10820, AT4G10910, AT4G11100, AT4G11160,
AT4G11170, AT4G11175, AT4G11210, AT4G11213, AT4G11270, AT4G11300, AT4G11310, AT4G11655, AT4G11670, AT4G11790, AT4G11845, AT4G11870, AT4G11876, AT4G11990, AT4G12090, AT4G12130, AT4G12140, AT4G12220, AT4G12230, AT4G12290, AT4G12334, AT4G12340, AT4G12410, AT4G12500, AT4G12545,
AT4G12740, AT4G12770, AT4G12780, AT4G12830, AT4G12840, AT4G12850, AT4G12870, AT4G12917, AT4G13000, AT4G13010, AT4G13030, AT4G13040, AT4G13070, AT4G13110, AT4G13170, AT4G13245, AT4G13400, AT4G13450, AT4G13530, AT4G13600, AT4G13620, AT4G13690, AT4G13720, AT4G13730, AT4G13790,
AT4G13918, AT4G13955, AT4G13968, AT4G13990, AT4G14000, AT4G14104, AT4G14105, AT4G14200, AT4G14230, AT4G14260, AT4G14270, AT4G14290, AT4G14300, AT4G14301, AT4G14350, AT4G14358, AT4G14415, AT4G14450, AT4G14490, AT4G14500, AT4G14548, AT4G14620, AT4G14622, AT4G14730, AT4G14740,
AT4G14780, AT4G14920, AT4G15000, AT4G15075, AT4G15080, AT4G15120, AT4G15140, AT4G15160, AT4G15165, AT4G15242, AT4G15270, AT4G15430, AT4G15630, AT4G15640, AT4G15650, AT4G15720, AT4G15730, AT4G15790, AT4G15830, AT4G15840, AT4G15970, AT4G15975, AT4G16000, AT4G16040, AT4G16140,
AT4G16146, AT4G16150, AT4G16162, AT4G16180, AT4G16190, AT4G16195, AT4G16490, AT4G16580, AT4G16610, AT4G16630, AT4G16660, AT4G16745, AT4G16750, AT4G16807, AT4G16830, AT4G17000, AT4G17140, AT4G17150, AT4G17260, AT4G17270, AT4G17310, AT4G17453, AT4G17483, AT4G17486, AT4G17505,
AT4G17650, AT4G17680, AT4G17690, AT4G17810, AT4G17830, AT4G17840, AT4G17850, AT4G17990, AT4G18180, AT4G18230, AT4G18250, AT4G18280, AT4G18310, AT4G18422, AT4G18520, AT4G18570, AT4G18580, AT4G18590, AT4G18593, AT4G18630, AT4G18660, AT4G18690, AT4G18720, AT4G18725, AT4G18810,
AT4G18850, AT4G19050, AT4G19095, AT4G19150, AT4G19160, AT4G19200, AT4G19220, AT4G19410, AT4G19420, AT4G19470, AT4G19480, AT4G19500, AT4G19520, AT4G19530, AT4G19550, AT4G19590, AT4G19670, AT4G19920, AT4G19925, AT4G19950, AT4G19985, AT4G20040, AT4G20160, AT4G20190, AT4G20230,
AT4G20250, AT4G20290, AT4G20320, AT4G20330, AT4G20460, AT4G20470, AT4G20480, AT4G20800, AT4G20970, AT4G21010, AT4G21020, AT4G21060, AT4G21110, AT4G21170, AT4G21366, AT4G21460, AT4G21500, AT4G21630, AT4G21640, AT4G21660, AT4G21700, AT4G21705, AT4G21745, AT4G21910, AT4G21920,
AT4G21930, AT4G21970, AT4G22000, AT4G22060, AT4G22120, AT4G22160, AT4G22214, AT4G22217, AT4G22390, AT4G22560, AT4G22580, AT4G22650, AT4G22758, AT4G22770, AT4G22860, AT4G22870, AT4G23000, AT4G23103, AT4G23271, AT4G23340, AT4G23370, AT4G23432, AT4G23493, AT4G23500, AT4G23510,
AT4G23520, AT4G23540, AT4G23610, AT4G23670, AT4G23780, AT4G23820, AT4G23880, AT4G23882, AT4G23885, AT4G24050, AT4G24060, AT4G24130, AT4G24140, AT4G24200, AT4G24480, AT4G24590, AT4G24644, AT4G24730, AT4G24790, AT4G24820, AT4G24840, AT4G24930, AT4G24950, AT4G24974, AT4G25030,
AT4G25070, AT4G25170, AT4G25290, AT4G25300, AT4G25400, AT4G25510, AT4G25620, AT4G25680, AT4G25690, AT4G25692, AT4G25830, AT4G25845, AT4G26020, AT4G26030, AT4G26060, AT4G26210, AT4G26255, AT4G26280, AT4G26288, AT4G26290, AT4G26365, AT4G26400, AT4G26470, AT4G26580, AT4G26582,
AT4G26880, AT4G26940, AT4G26950, AT4G27240, AT4G27270, AT4G27415, AT4G27435, AT4G27560, AT4G27610, AT4G27620, AT4G27654, AT4G27930, AT4G28020, AT4G28080, AT4G28397, AT4G28405, AT4G28410, AT4G28430, AT4G28790, AT4G28840, AT4G28940, AT4G28990, AT4G29000, AT4G29020, AT4G29030,
AT4G29050, AT4G29100, AT4G29240, AT4G29440, AT4G29530, AT4G29560, AT4G29640, AT4G29654, AT4G29735, AT4G29790, AT4G29870, AT4G29950, AT4G30020, AT4G30090, AT4G30350, AT4G30400, AT4G30410, AT4G30620, AT4G30630, AT4G30830, AT4G30880, AT4G30970, AT4G30975, AT4G31020, AT4G31350,
AT4G31360, AT4G31408, AT4G31410, AT4G31420, AT4G31430, AT4G31490, AT4G31650, AT4G31680, AT4G31760, AT4G31790, AT4G31860, AT4G31875, AT4G32020, AT4G32050, AT4G32105, AT4G32110, AT4G32160, AT4G32285, AT4G32295, AT4G32370, AT4G32390, AT4G32610, AT4G32620, AT4G32670, AT4G32750,
AT4G32760, AT4G32785, AT4G32800, AT4G32900, AT4G32924, AT4G32930, AT4G33080, AT4G33100, AT4G33160, AT4G33480, AT4G33660, AT4G33666, AT4G33700, AT4G33740, AT4G33770, AT4G33820, AT4G33830, AT4G33840, AT4G33860, AT4G33870, AT4G34170, AT4G34220, AT4G34265, AT4G34300, AT4G34320,
AT4G34360, AT4G34400, AT4G34560, AT4G34588, AT4G34600, AT4G34750, AT4G34780, AT4G35030, AT4G35070, AT4G35080, AT4G35240, AT4G35540, AT4G35610, AT4G35655, AT4G35710, AT4G35720, AT4G35870, AT4G35880, AT4G35985, AT4G35987, AT4G36000, AT4G36080, AT4G36180, AT4G36190, AT4G36197,
AT4G36210, AT4G36390, AT4G36500, AT4G36510, AT4G36590, AT4G36635, AT4G36860, AT4G36970, AT4G37080, AT4G37170, AT4G37180, AT4G37190, AT4G37210, AT4G37220, AT4G37225, AT4G37240, AT4G37290, AT4G37409, AT4G37420, AT4G37432, AT4G37440, AT4G37682, AT4G38030, AT4G38040, AT4G38052,
AT4G38150, AT4G38810, AT4G38840, AT4G38860, AT4G38900, AT4G38940, AT4G38950, AT4G39020, AT4G39040, AT4G39150, AT4G39190, AT4G39195, AT4G39240, AT4G39290, AT4G39320, AT4G39420, AT4G39470, AT4G39630, AT4G39720, AT4G39820, AT4G39830, AT4G39838, AT4G39925, AT4G40011, AT4G40050,
AT4G40065, AT4G40070, AT59, AT5G01020, AT5G01030, AT5G01075, AT5G01110, AT5G01120, AT5G01200, AT5G01280, AT5G01290, AT5G01300, AT5G01320, AT5G01430, AT5G01440, AT5G01445, AT5G01470, AT5G01660, AT5G02000, AT5G02070, AT5G02140, AT5G02180, AT5G02240, AT5G02330, AT5G02350,
AT5G02420, AT5G02520, AT5G02550, AT5G02570, AT5G02580, AT5G02650, AT5G02720, AT5G02730, AT5G02830, AT5G02980, AT5G03000, AT5G03130, AT5G03250, AT5G03350, AT5G03360, AT5G03370, AT5G03460, AT5G03510, AT5G03560, AT5G03580, AT5G03590, AT5G03710, AT5G03745, AT5G03750, AT5G03795,
AT5G03820, AT5G03830, AT5G03837, AT5G03890, AT5G03900, AT5G03930, AT5G03995, AT5G04020, AT5G04045, AT5G04120, AT5G04320, AT5G04347, AT5G04440, AT5G04460, AT5G04480, AT5G04550, AT5G04670, AT5G04680, AT5G04760, AT5G04853, AT5G04860, AT5G04980, AT5G05020, AT5G05030, AT5G05040,
AT5G05050, AT5G05180, AT5G05190, AT5G05200, AT5G05250, AT5G05650, AT5G05657, AT5G05710, AT5G05790, AT5G05795, AT5G05800, AT5G05990, AT5G06020, AT5G06125, AT5G06180, AT5G06260, AT5G06265, AT5G06270, AT5G06330, AT5G06430, AT5G06450, AT5G06480, AT5G06560, AT5G06700, AT5G06730,
AT5G06740, AT5G06790, AT5G07040, AT5G07135, AT5G07140, AT5G07225, AT5G07230, AT5G07420, AT5G07475, AT5G07625, AT5G07630, AT5G07650, AT5G07710, AT5G07800, AT5G07890, AT5G07940, AT5G07980, AT5G08200, AT5G08270, AT5G08350, AT5G08400, AT5G08480, AT5G08560, AT5G08570, AT5G09370,
AT5G09480, AT5G09490, AT5G09560, AT5G09630, AT5G09800, AT5G09876, AT5G09960, AT5G10110, AT5G10210, AT5G10278, AT5G10390, AT5G10400, AT5G10410, AT5G10420, AT5G10530, AT5G10540, AT5G10590, AT5G10625, AT5G10750, AT5G10820, AT5G10830, AT5G10890, AT5G10970, AT5G10990, AT5G11130,
AT5G11280, AT5G11325, AT5G11330, AT5G11360, AT5G11370, AT5G11475, AT5G11640, AT5G11660, AT5G11850, AT5G11960, AT5G11990, AT5G12010, AT5G12110, AT5G12120, AT5G12240, AT5G12270, AT5G12300, AT5G12310, AT5G12900, AT5G12950, AT5G13070, AT5G13090, AT5G13140, AT5G13200, AT5G13210,
AT5G13230, AT5G13430, AT5G13500, AT5G13560, AT5G13917, AT5G13970, AT5G13980, AT5G14130, AT5G14150, AT5G14160, AT5G14210, AT5G14290, AT5G14350, AT5G14410, AT5G14480, AT5G14495, AT5G14500, AT5G14510, AT5G14520, AT5G14540, AT5G14580, AT5G14690, AT5G14700, AT5G14720, AT5G14790,
AT5G14880, AT5G14890, AT5G14920, AT5G14990, AT5G14995, AT5G15030, AT5G15050, AT5G15180, AT5G15260, AT5G15265, AT5G15340, AT5G15480, AT5G15560, AT5G15690, AT5G15700, AT5G15710, AT5G15780, AT5G15815, AT5G15820, AT5G15910, AT5G15980, AT5G16040, AT5G16120, AT5G16130, AT5G16210,
AT5G16230, AT5G16300, AT5G16450, AT5G16486, AT5G16500, AT5G16567, AT5G16610, AT5G16680, AT5G16700, AT5G16870, AT5G17080, AT5G17130, AT5G17160, AT5G17262, AT5G17440, AT5G17500, AT5G17510, AT5G17580, AT5G17590, AT5G17730, AT5G17740, AT5G17760, AT5G17830, AT5G17840, AT5G17847,
AT5G18037, AT5G18040, AT5G18065, AT5G18150, AT5G18220, AT5G18370, AT5G18420, AT5G18510, AT5G18610, AT5G18650, AT5G18661, AT5G18710, AT5G18730, AT5G18980, AT5G19025, AT5G19060, AT5G19100, AT5G19130, AT5G19172, AT5G19230, AT5G19315, AT5G19490, AT5G19500, AT5G19590, AT5G19640,
AT5G19700, AT5G19880, AT5G20045, AT5G20060, AT5G20120, AT5G20200, AT5G20260, AT5G20370, AT5G20580, AT5G20670, AT5G20950, AT5G21030, AT5G21050, AT5G21070, AT5G21080, AT5G21090, AT5G21100, AT5G21900, AT5G21950, AT5G21960, AT5G22070, AT5G22080, AT5G22090, AT5G22170, AT5G22210,
AT5G22270, AT5G22310, AT5G22450, AT5G22530, AT5G22550, AT5G22620, AT5G22791, AT5G22810, AT5G22850, AT5G22875, AT5G23027, AT5G23035, AT5G23170, AT5G23250, AT5G23350, AT5G23370, AT5G23490, AT5G23575, AT5G23680, AT5G23690, AT5G23700, AT5G23820, AT5G23830, AT5G23910, AT5G23970,
AT5G24040, AT5G24100, AT5G24130, AT5G24165, AT5G24318, AT5G24355, AT5G24390, AT5G24430, AT5G24480, AT5G24490, AT5G24500, AT5G24580, AT5G24600, AT5G24610, AT5G24690, AT5G24879, AT5G24940, AT5G25020, AT5G25100, AT5G25102, AT5G25240, AT5G25270, AT5G25280, AT5G25310, AT5G25400,
AT5G25410, AT5G25422, AT5G25475, AT5G25500, AT5G25510, AT5G25520, AT5G25550, AT5G25580, AT5G25640, AT5G25750, AT5G25790, AT5G25930, AT5G25960, AT5G25970, AT5G26060, AT5G26070, AT5G26080, AT5G26090, AT5G26110, AT5G26114, AT5G26180, AT5G26200, AT5G26260, AT5G26262, AT5G26290,
AT5G26320, AT5G26330, AT5G26360, AT5G26622, AT5G26630, AT5G26717, AT5G26730, AT5G26740, AT5G26800, AT5G27238, AT5G27370, AT5G27390, AT5G27400, AT5G27410, AT5G27530, AT5G27710, AT5G27760, AT5G27810, AT5G27820, AT5G27850, AT5G27860, AT5G27930, AT5G27945, AT5G27950, AT5G27970,
AT5G28070, AT5G28262, AT5G28300, AT5G28470, AT5G28491, AT5G28500, AT5G28642, AT5G28720, AT5G28810, AT5G28885, AT5G28919, AT5G28920, AT5G28960, AT5G29210, AT5G30495, AT5G32460, AT5G32470, AT5G33421, AT5G34780, AT5G35290, AT5G35300, AT5G35460, AT5G35510, AT5G35525, AT5G35526,
AT5G35540, AT5G35570, AT5G35580, AT5G35605, AT5G35610, AT5G35732, AT5G35890, AT5G35960, AT5G35970, AT5G36130, AT5G36200, AT5G36240, AT5G36260, AT5G36280, AT5G36290, AT5G36980, AT5G37010, AT5G37160, AT5G37340, AT5G37460, AT5G37474, AT5G37560, AT5G37590, AT5G37710, AT5G37730,
AT5G37790, AT5G38000, AT5G38010, AT5G38080, AT5G38100, AT5G38130, AT5G38220, AT5G38270, AT5G38290, AT5G38310, AT5G38314, AT5G38344, AT5G38360, AT5G38370, AT5G38378, AT5G38380, AT5G38390, AT5G38490, AT5G38510, AT5G38520, AT5G38570, AT5G38580, AT5G38610, AT5G38650, AT5G38780,
AT5G38810, AT5G38830, AT5G38890, AT5G38930, AT5G39010, AT5G39090, AT5G39120, AT5G39350, AT5G39365, AT5G39370, AT5G39390, AT5G39480, AT5G39490, AT5G39493, AT5G39535, AT5G39590, AT5G39640, AT5G39645, AT5G39730, AT5G39785, AT5G39800, AT5G39850, AT5G39900, AT5G39920, AT5G39980,
AT5G39990, AT5G40070, AT5G40180, AT5G40340, AT5G40348, AT5G40490, AT5G40545, AT5G40590, AT5G40595, AT5G40710, AT5G40720, AT5G40800, AT5G40855, AT5G40860, AT5G40880, AT5G40960, AT5G40970, AT5G41020, AT5G41030, AT5G41310, AT5G41350, AT5G41460, AT5G41490, AT5G41500, AT5G41530,
AT5G41540, AT5G41560, AT5G41620, AT5G41660, AT5G41720, AT5G41740, AT5G41750, AT5G41810, AT5G41830, AT5G41920, AT5G41950, AT5G41992, AT5G42050, AT5G42120, AT5G42150, AT5G42220, AT5G42235, AT5G42290, AT5G42330, AT5G42420, AT5G42440, AT5G42450, AT5G42470, AT5G42500, AT5G42504,
AT5G42530, AT5G42567, AT5G42620, AT5G42640, AT5G42680, AT5G42690, AT5G42785, AT5G42880, AT5G42905, AT5G42910, AT5G43020, AT5G43100, AT5G43200, AT5G43210, AT5G43245, AT5G43260, AT5G43400, AT5G43401, AT5G43403, AT5G43560, AT5G43570, AT5G43695, AT5G43740, AT5G43830, AT5G43910,
AT5G44010, AT5G44260, AT5G44450, AT5G44550, AT5G44575, AT5G44578, AT5G44580, AT5G44582, AT5G44680, AT5G44720, AT5G44730, AT5G44760, AT5G44770, AT5G44820, AT5G44860, AT5G44910, AT5G44950, AT5G44973, AT5G44980, AT5G45030, AT5G45180, AT5G45190, AT5G45240, AT5G45275, AT5G45310

Regulon: AT5G60130 binding targets
Family: ABI3VP1
Product: AP2/B3-like transcriptional factor family protein
GEO sample: GSM1925005
